GO term: epigenetic regulation of gene expression
Species: Xenopus tropicalis
Database: Gene Ontology annotations
Description: A process that modulates the frequency, rate or extent of gene expression through chromatin remodeling either by modifying higher order chromatin fiber structure, nucleosomal histones, or cytosine methylation of DNA. Once established, this regulation may be maintained over many cell divisions. It can also be heritable in the absence of the instigating signal.
Identifier: GO:0040029
Synonyms: regulation of gene expression, epigenetic
Parent terms: is a chromatin remodeling; is a regulation of gene expression
Child terms with annotated genes: sex-chromosome dosage compensation (1); epigenetic programming of gene expression (1); negative regulation of gene expression, epigenetic (85); positive regulation of gene expression, epigenetic (7)
Aspect: biological process
Evidence codes: IBA biological aspect of ancestor; IEA electronic annotation

Genes annotated directly: acts upstream of or within, IEA (9):
kdm5a tet3 mecp2 tdg tet2 kdm1b kat8 sirt7 kat2b

Genes annotated directly: involved in, IBA (8):
kdm1a, hdac3, mettl23, hdac11, ehmt1, ehmt2, znf335, hdac7

Further genes annotated to more specific terms (93):
atad2b, atrx, arb2a, mbd2, smarca2, pole3, tasor, h2ac16, LOC100487632, ezh2, LOC100488074, znfx1, cbx3, h2ac21, LOC101731006, mtf2, LOC100491383, h2ac13, smarcad1, alkbh1, LOC101734900, spty2d1, sirt2, bend3, pphln1,
ezh1, sirt1, trim37, LOC100492975, dnmt1, psmd5, h2az1, hat1, LOC116411533, mbd3, bahd1, h2ax, hdac2, lmnb2, brca1, LOC100486672, tdrd5, lmna, hdac1, TGas081o10.1, piwil2, fam47e, h3c13, h2ac7, uhrf1,
LOC100485854, trip12, TGas113e22.1, ankfy1, phf1, nrde2, LOC101733262, LOC116406437, LOC100488903, fam172b, LOC100485548, setdb1, ppm1d, tasor2, rsf1, LOC100496244, bap1, h2ac12, h2ax.2, suv39h2, wdr5, macroh2a1, LOC116407737, znfx1.2, LOC100496089,
rrp8, atad2, uhrf2, smarca4, smyd5, hells, eed, phf19, macroh2a2, lmnb1, h2ac17, lmnb3, mphosph8, hdac8, cbx1, kat7, stpg4, dot1l
